microRNA set: positive regulation of cytokine-mediated signaling pathway (GO:0001961)
Species: Mus musculus
Database: miEAA, GO Annotations indirect mature

microRNAs (40):
- mmu-miR-200b-3p
- mmu-miR-6999-5p
- mmu-miR-1839-5p
- mmu-miR-7033-5p
- mmu-miR-181a-5p
- mmu-miR-665-3p
- mmu-miR-466a-3p
- mmu-miR-34b-5p
- mmu-miR-362-3p
- mmu-miR-1264-3p
- mmu-miR-150-5p
- mmu-miR-466i-3p
- mmu-miR-3085-3p
- mmu-miR-149-5p
- mmu-miR-343
- mmu-miR-3064-5p
- mmu-miR-136-5p
- mmu-miR-15a-5p
- mmu-miR-541-5p
- mmu-miR-467f
- mmu-miR-26a-5p
- mmu-miR-7b-5p
- mmu-miR-7054-5p
- mmu-miR-3071-5p
- mmu-miR-301b-3p
- mmu-miR-30e-5p
- mmu-miR-3473c
- mmu-miR-3110-3p
- mmu-miR-329-3p
- mmu-miR-7222-3p
- mmu-miR-509-5p
- mmu-miR-425-5p
- mmu-miR-466f-3p
- mmu-miR-466d-3p
- mmu-miR-760-3p
- mmu-miR-1896
- mmu-miR-466q
- mmu-miR-669c-3p
- mmu-miR-200a-3p
- mmu-miR-1930-5p
